Organism: Caenorhabditis elegans
Source: Alliance of Genome Resources disease annotations
Evidence codes: IEA electronic annotation

Associated genes (5):
- cng-2 (Cyclic nucleotide-binding domain-containing protein): implicated via orthology, IEA based on CNGA1 (Hsa), Cnga1 (Mmu)
- cng-3 (Cyclic nucleotide-binding domain-containing protein): implicated via orthology, IEA based on CNGA1 (Hsa), Cnga1 (Mmu)
- che-6 (Cyclic nucleotide-binding domain-containing protein): implicated via orthology, IEA based on CNGA1 (Hsa), Cnga1 (Mmu)
- tax-4 (Cyclic nucleotide-gated channel): implicated via orthology, IEA based on CNGA1 (Hsa), Cnga1 (Mmu)
- cng-1 (Cyclic nucleotide-binding domain-containing protein): implicated via orthology, IEA based on CNGA1 (Hsa), Cnga1 (Mmu)

Disease: retinitis pigmentosa 49
A retinitis pigmentosa that has material basis in mutation in the CNGA1 gene on chromosome 4p12.
Identifier: DOID:0110377
Synonyms: CNGA1-RELATED RETINOPATHY; progressive retinal atrophy, CNGA1-related; progressive retinal atrophy, due to CNGA1; RP49
Parent terms: is a retinitis pigmentosa
